# regulation of inflammatory response

Organism: Canis lupus familiaris
Source: Gene Ontology annotations
Aspect: biological process
Evidence codes: IBA biological aspect of ancestor; IEA electronic annotation; ISS sequence or structural similarity

Any process that modulates the frequency, rate or extent of the inflammatory response, the immediate defensive reaction (by vertebrate tissue) to infection or injury caused by chemical or physical agents.

Genes annotated directly (4):
- BCL6B (BCL6B transcription repressor): involved in, IBA
- PTGES (prostaglandin E synthase): involved in, ISS; IEA
- CASP4 (caspase 4, apoptosis-related cysteine peptidase): involved in, IEA; ISS; IBA
- CASP2 (caspase 2): involved in, IBA

Genes annotated directly: involved in, IEA (38):
- AREL1 (apoptosis resistant E3 ubiquitin protein ligase 1)
- ACE2 (angiotensin converting enzyme 2)
- JAK2 (Janus kinase 2)
- FEM1A (fem-1 homolog A)
- PYCARD (PYD and CARD domain containing)
- CYLD (CYLD lysine 63 deubiquitinase)
- LOC100686569 (proteasome subunit alpha type-6-like)
- RELA (RELA proto-oncogene, NF-kB subunit)
- IL1R1 (interleukin 1 receptor type 1)
- SHPK (sedoheptulokinase)
- ADAMTS12 (ADAM metallopeptidase with thrombospondin type 1 motif 12)
- NR1D2 (nuclear receptor subfamily 1 group D member 2)
- AGER (advanced glycosylation end-product specific receptor)
- ANXA1 (annexin A1)
- A0A8I3MMP5
- TLR4 (toll like receptor 4)
- NOD2 (nucleotide binding oligomerization domain containing 2)
- AKNA (AT-hook transcription factor)
- ALOX5 (arachidonate 5-lipoxygenase)
- GRN (granulin precursor)
- A0A8I3RZV4
- MEFV (MEFV innate immunity regulator, pyrin)
- LACC1 (laccase domain multifunctional purine nucleosidase 1)
- FBXL2 (F-box and leucine rich repeat protein 2)
- DAGLB (diacylglycerol lipase beta)
- SETD6 (SET domain containing 6, protein lysine methyltransferase)
- TLR9 (toll like receptor 9)
- LRRC19 (leucine rich repeat containing 19)
- GPSM3 (G protein signaling modulator 3)
- MYD88 (MYD88 innate immune signal transduction adaptor)
- CCR2 (C-C motif chemokine receptor 2)
- LETMD1 (LETM1 domain containing 1)
- ABHD12 (abhydrolase domain containing 12, lysophospholipase)
- BST1 (bone marrow stromal cell antigen 1)
- GGT1 (gamma-glutamyltransferase 1)
- NLRP1 (NLR family pyrin domain containing 1)
- A0A8I3MJS8
- PIK3AP1 (phosphoinositide-3-kinase adaptor protein 1)

Genes annotated directly: involved in, IBA; IEA (16):
- NLRP3 (NLR family pyrin domain containing 3)
- SPATA2 (spermatogenesis associated 2)
- LOC102157101 (NACHT, LRR and PYD domains-containing protein 12)
- NLRP12 (NLR family pyrin domain containing 12)
- SEMA7A (semaphorin 7A)
- NLRP8 (NLR family pyrin domain containing 8)
- NLRP5 (NLR family pyrin domain containing 5)
- IL36R (interleukin 36 receptor)
- CASP12 (caspase 12)
- AHSG (alpha 2-HS glycoprotein)
- NLRP14 (NLR family pyrin domain containing 14)
- NLRP6 (NLR family pyrin domain containing 6)
- NLRP10 (NLR family pyrin domain containing 10)
- SBNO2 (strawberry notch homolog 2)
- NLRP9 (NLR family pyrin domain containing 9)
- LOC119870888 (NACHT, LRR and PYD domains-containing protein 13-like)

Further genes annotated to more specific terms (141):
- ZP3 (zona pellucida glycoprotein 3)
- GPS2 (G protein pathway suppressor 2)
- IL4 (interleukin 4)
- MAPK13 (mitogen-activated protein kinase 13)
- ACOD1 (aconitate decarboxylase 1)
- IL33 (interleukin 33)
- TREM2 (triggering receptor expressed on myeloid cells 2)
- A0A8I3Q0E9
- AGT (angiotensinogen)
- APOA1 (apolipoprotein A1)
- PRKCD (protein kinase C delta)
- CCN4 (cellular communication network factor 4)
- IL22RA1 (interleukin 22 receptor subunit alpha 1)
- IFNG (interferon gamma)
- PLA2G3 (phospholipase A2 group III)
- NAPEPLD (N-acyl phosphatidylethanolamine phospholipase D)
- WNT5A (Wnt family member 5A)
- SELENOS (selenoprotein S)
- MAPK1 (mitogen-activated protein kinase 1)
- TAFA3 (TAFA chemokine like family member 3)
- CD47 (CD47 molecule)
- CD69 (CD69 molecule)
- GATA3 (GATA binding protein 3)
- C15orf39
- TLR2 (toll like receptor 2)
- SYK (spleen associated tyrosine kinase)
- NUPR1 (nuclear protein 1, transcriptional regulator)
- PLCG2 (phospholipase C gamma 2)
- ZDHHC5 (zDHHC palmitoyltransferase 5)
- DEFB114 (defensin beta 114)
- MMP8 (matrix metallopeptidase 8)
- SOCS5 (suppressor of cytokine signaling 5)
- CARD8 (caspase recruitment domain family member 8)
- C1QTNF3 (C1q and TNF related 3)
- PLA2G2D (phospholipase A2 group IID)
- GPR31 (G protein-coupled receptor 31)
- NLRC3 (NLR family CARD domain containing 3)
- TIPE2 (TNF alpha induced protein 8 like 2)
- VPS35 (VPS35 retromer complex component)
- GPER1 (G protein-coupled estrogen receptor 1)
- LPCAT3 (lysophosphatidylcholine acyltransferase 3)
- TGFB1 (transforming growth factor beta 1)
- CDH5 (cadherin 5)
- CCR7 (C-C motif chemokine receptor 7)
- PPARD (peroxisome proliferator activated receptor delta)
- TSLP (thymic stromal lymphopoietin)
- SNX4 (sorting nexin 4)
- LOC607038 (bile acid receptor-like)
- RIPK1 (receptor interacting serine/threonine kinase 1)
- IL13 (interleukin 13)
- PPP1R13L (protein phosphatase 1 regulatory subunit 13 like)
- TRIM65 (tripartite motif containing 65)
- IL22 (interleukin 22)
- GBA1 (glucosylceramidase beta 1)
- F12 (coagulation factor XII)
- CXCL17 (C-X-C motif chemokine ligand 17)
- LOC100687968 (C-type lectin domain family 2 member F-like)
- SPHK1 (sphingosine kinase 1)
- IL18 (interleukin 18)
- NR1D1 (nuclear receptor subfamily 1 group D member 1)
- CCR1 (chemokine (C-C motif) receptor 1)
- OSM (oncostatin M)
- PROC (protein C, inactivator of coagulation factors Va and VIIIa)
- NR1H3 (nuclear receptor subfamily 1 group H member 3)
- IL10 (interleukin 10)
- IL10RA (interleukin 10 receptor subunit alpha)
- TLR3 (toll like receptor 3)
- PSMB4 (proteasome 20S subunit beta 4)
- MACIR (macrophage immunometabolism regulator)
- APOE (apolipoprotein E)
- LBP (lipopolysaccharide binding protein)
- TTC1 (tetratricopeptide repeat domain 1)
- OTULIN (OTU deubiquitinase with linear linkage specificity)
- AHR (aryl hydrocarbon receptor)
- MVK (mevalonate kinase)
- GHRL (ghrelin and obestatin prepropeptide)
- FPR2 (formyl peptide receptor 2)
- ISL1 (ISL LIM homeobox 1)
- PPARA (peroxisome proliferator activated receptor alpha)
- IL16 (interleukin 16)
- MAP3K8 (mitogen-activated protein kinase kinase kinase 8)
- SERPINE1 (serpin family E member 1)
- INS (insulin)
- DAGLA (diacylglycerol lipase alpha)
- AOAH (acyloxyacyl hydrolase)
- TNFRSF1B (TNF receptor superfamily member 1B)
- A0A8I3S791
- ABCC1 (ATP binding cassette subfamily C member 1)
- SYT11 (synaptotagmin 11)
- NR4A3 (nuclear receptor subfamily 4 group A member 3)
- DNASE1L3 (deoxyribonuclease 1L3)
- RORA (RAR related orphan receptor A)
- IFI35 (interferon induced protein 35)
- GSDMD (gasdermin D)
- TNFAIP3 (TNF alpha induced protein 3)
- ARNT (aryl hydrocarbon receptor nuclear translocator)
- FFAR4 (free fatty acid receptor 4)
- TRAF2 (TNF receptor associated factor 2)
- IL6 (interleukin 6)
- UBAC2 (UBA domain containing 2)
- NFKBIZ (NFKB inhibitor zeta)
- CEBPB (CCAAT enhancer binding protein beta)
- PDCD4 (programmed cell death 4)
- CASP3 (caspase 3)
- A0A8I3MKX3
- DSG2 (desmoglein 2)
- CLOCK (clock circadian regulator)
- TNFAIP6 (TNF alpha induced protein 6)
- SMPDL3B (sphingomyelin phosphodiesterase acid like 3B)
- TRPV4 (transient receptor potential cation channel subfamily V member 4)
- TRIM45 (tripartite motif containing 45)
- NFATC1 (nuclear factor of activated T cells 1)
- PTGER4 (prostaglandin E receptor 4)
- NFKBIA (NFKB inhibitor alpha)
- PPARG (peroxisome proliferator activated receptor gamma)
- CD200 (CD200 molecule)
- NR1H2 (nuclear receptor subfamily 1 group H member 2)
- MFHAS1 (multifunctional ROCO family signaling regulator 1)
- A0A8I3Q1J0
- GBP1 (guanylate binding protein 1)
- EXTL3 (exostosin like glycosyltransferase 3)
- CST7 (cystatin F)
- SETD4 (SET domain containing 4)
- LRP1 (LDL receptor related protein 1)
- DNASE1 (deoxyribonuclease 1)
- FNDC4 (fibronectin type III domain containing 4)
- STAT3 (signal transducer and activator of transcription 3)
- UACA (uveal autoantigen with coiled-coil domains and ankyrin repeats)
- TNF (tumor necrosis factor)
- GNA14 (G protein subunit alpha 14)
- IL1B (interleukin 1 beta)
- ZDHHC9 (zinc finger DHHC-type palmitoyltransferase 9)
- GPR4 (G protein-coupled receptor 4)
- MKRN2 (makorin ring finger protein 2)
- CLEC12A (C-type lectin domain family 12 member A)
- TNFRSF11A (TNF receptor superfamily member 11a)
- KARS1 (lysyl-tRNA synthetase 1)
- NR1H4 (nuclear receptor subfamily 1 group H member 4)
- FFAR2 (free fatty acid receptor 2)
- IL17RA (interleukin 17 receptor A)
- SNCA (synuclein alpha)

Identifier: GO:0050727
Parent terms: is a regulation of defense response; is a regulation of response to external stimulus
Regulates: regulates inflammatory response
Child terms with annotated genes: regulation of acute inflammatory response (16); regulation of inflammatory response to antigenic stimulus (8); negative regulation of inflammatory response (85); positive regulation of inflammatory response (70); regulation of respiratory burst involved in inflammatory response (2); regulation of inflammatory response to wounding (5); regulation of neuroinflammatory response (17); regulation of histamine secretion by mast cell (2)
